Organism: Homo sapiens
Source: Harmonizome dataset GO Biological Process Annotations 2023
Set type: biological process
Association: gene-biological process associations from curated gene annotations
Measurement: association by literature curation

Genes (41):
- BAZ2A (bromodomain adjacent to zinc finger domain 2A)
- CREBL2 (cAMP responsive element binding protein like 2)
- DIDO1 (death inducer-obliterator 1)
- DTX1 (deltex E3 ubiquitin ligase 1)
- E2F1 (E2F transcription factor 1)
- EPC1 (enhancer of polycomb 1)
- FUBP3 (far upstream element binding protein 3)
- GARS1 (glycyl-tRNA synthetase 1)
- HOXD3 (homeobox D3)
- MED20 (mediator complex subunit 20)
- MEF2A (myocyte enhancer factor 2A)
- MKRN2 (makorin ring finger protein 2)
- MLF1 (myeloid leukemia factor 1)
- MMS19 (MMS19 cytosolic iron-sulfur assembly component)
- NFKBIB (NFKB inhibitor beta)
- NKX2-8 (NK2 homeobox 8)
- NR4A2 (nuclear receptor subfamily 4 group A member 2)
- PAX8 (paired box 8)
- PDE10A (phosphodiesterase 10A)
- PHF3 (PHD finger protein 3)
- POLR3A (RNA polymerase III subunit A)
- PPP5C (protein phosphatase 5 catalytic subunit)
- PTMA (prothymosin alpha)
- PWP1 (PWP1 homolog, endonuclein)
- RNPS1 (RNA binding protein with serine rich domain 1)
- RRAGC (Ras related GTP binding C)
- SCX (scleraxis bHLH transcription factor)
- SMAD2 (SMAD family member 2)
- SMAD4 (SMAD family member 4)
- SPOCD1 (SPOC domain containing 1)
- TAF1B (TATA-box binding protein associated factor, RNA polymerase I subunit B)
- TCEA1 (transcription elongation factor A1)
- TCEA2 (transcription elongation factor A2)
- TCEA3 (transcription elongation factor A3)
- TCEANC (transcription elongation factor A N-terminal and central domain containing)
- TCEANC2 (transcription elongation factor A N-terminal and central domain containing 2)
- TERT (telomerase reverse transcriptase)
- THAP1 (THAP domain containing 1)
- THRB (thyroid hormone receptor beta)
- TOPORS (TOP1 binding arginine/serine rich protein, E3 ubiquitin ligase)
- XAB2 (XPA binding protein 2)

Gene set: nucleic acid-templated transcription
The cellular synthesis of RNA on a template of nucleic acid (DNA or RNA). (Gene Ontology, GO_0097659)
Link: http://amigo.geneontology.org/amigo/term/GO_0097659
